Organism: Homo sapiens
Source: Probes & Drugs

Targets (41):
- ADRA1A (adrenoceptor alpha 1A): antagonist; biochemical pActivity 7.42; cellular pActivity 6.62
- ADRA1B (adrenoceptor alpha 1B): antagonist; biochemical pActivity 7.35
- ADRA1D (adrenoceptor alpha 1D): antagonist; cellular pActivity 7.08
- ADRA2A (adrenoceptor alpha 2A): biochemical pActivity 5.26; cellular pActivity 6.09
- ADRA2B (adrenoceptor alpha 2B): biochemical pActivity 6.68; cellular pActivity 7.32
- ADRA2C (adrenoceptor alpha 2C): biochemical pActivity 6.09; cellular pActivity 6.4
- CHRM1 (cholinergic receptor muscarinic 1): antagonist; biochemical pActivity 6.6; cellular pActivity 7.11
- CHRM2 (cholinergic receptor muscarinic 2): antagonist; biochemical pActivity 6.24; cellular pActivity 6.59
- CHRM3 (cholinergic receptor muscarinic 3): antagonist; biochemical pActivity 6.43; cellular pActivity 7.49
- CHRM4 (cholinergic receptor muscarinic 4): antagonist; biochemical pActivity 6.29; cellular pActivity 7.8
- CHRM5 (cholinergic receptor muscarinic 5): antagonist; biochemical pActivity 6.66; cellular pActivity 7.65
- DRD1 (dopamine receptor D1): biochemical pActivity 6.53; cellular pActivity 6.31
- DRD2 (dopamine receptor D2): biochemical pActivity 5.85
- DRD3 (dopamine receptor D3): biochemical pActivity 6.46; cellular pActivity 6.1
- DRD4 (dopamine receptor D4): biochemical pActivity 6.14
- DRD5 (dopamine receptor D5): biochemical pActivity 5.8
- HRH1 (histamine receptor H1): antagonist; biochemical pActivity 9.0; cellular pActivity 9.68; drug target
- HRH2 (histamine receptor H2): antagonist; biochemical pActivity 7.28; cellular pActivity 5.74
- HRH4 (histamine receptor H4): binding agent; biochemical pActivity 6.98
- HTR1A (5-hydroxytryptamine receptor 1A): biochemical pActivity 6.7
- HTR1B (5-hydroxytryptamine receptor 1B): biochemical pActivity 6.7
- HTR1D (5-hydroxytryptamine receptor 1D): biochemical pActivity 6.7
- HTR1F (5-hydroxytryptamine receptor 1F): biochemical pActivity 6.7
- HTR2A (5-hydroxytryptamine receptor 2A): biochemical pActivity 6.7
- HTR2B (5-hydroxytryptamine receptor 2B): biochemical pActivity 6.7
- HTR2C (5-hydroxytryptamine receptor 2C): biochemical pActivity 6.7
- HTR3A (5-hydroxytryptamine receptor 3A): biochemical pActivity 6.7
- HTR3B (5-hydroxytryptamine receptor 3B): biochemical pActivity 6.7
- HTR4 (5-hydroxytryptamine receptor 4): biochemical pActivity 6.7
- HTR5A (5-hydroxytryptamine receptor 5A): biochemical pActivity 5.9
- HTR5BP (5-hydroxytryptamine receptor 5B, pseudogene): biochemical pActivity 6.7
- HTR6 (5-hydroxytryptamine receptor 6): biochemical pActivity 6.7
- HTR7 (5-hydroxytryptamine receptor 7): biochemical pActivity 6.7
- KCNH2 (potassium voltage-gated channel subfamily H member 2): inhibitor; biochemical pActivity 5.4
- OPRK1 (opioid receptor kappa 1): biochemical pActivity 5.57
- RORC (RAR related orphan receptor C): biochemical pActivity 5.25
- SIGMAR1 (sigma receptor chaperone 1): cellular pActivity 6.39
- SLC22A1 (solute carrier family 22 member 1): cellular pActivity 4.95
- SLC6A2 (solute carrier family 6 member 2): inhibitor; biochemical pActivity 6.84; cellular pActivity 7.54; drug target
- SLC6A4 (solute carrier family 6 member 4): inhibitor; biochemical pActivity 5.99; cellular pActivity 7.52
- TGR: biochemical pActivity 4.7

Compound: DOXEPIN
